Phenotype: Mandibular prognathia
Species: Homo sapiens
Database: Human Phenotype Ontology gene annotations
Description: Abnormal prominence of the chin related to increased length of the mandible.
Identifier: HP:0000303
Synonyms: Big lower jaw; Big mandible; Enlarged mandible; Enlargement of mandible; Hyperplasia of lower jaw; Increased projection of lower jaw
Parent terms: is a Abnormal mandible morphology; is a Abnormality of the chin

Genes with this phenotype in their diseases (226):
- ACAN: spondyloepimetaphyseal dysplasia, aggrecan type (OMIM:612813, 3/3); short stature and advanced bone age, with or without early-onset osteoarthritis and/or osteochondritis dissecans (OMIM:165800, 3/9); Spondyloepimetaphyseal dysplasia, aggrecan type (ORPHA:171866, very frequent)
- ACBD6: neurodevelopmental disorder with progressive movement abnormalities (OMIM:620785, 9/34)
- ACTA1 (actin alpha 1, skeletal muscle): congenital myopathy 2c, severe infantile, autosomal dominant (OMIM:620278, 1/3)
- ACTB: ACTB-associated syndromic thrombocytopenia (OMIM:620475, 1/6)
- ADAMTSL1: Microcephaly-facial dysmorphism-ocular anomalies-multiple congenital anomalies syndrome (ORPHA:521445, frequent)
- ADAMTSL4: Isolated ectopia lentis (ORPHA:1885, frequent)
- AFF3: KINSSHIP syndrome (OMIM:619297, 2/18)
- AGA: Aspartylglucosaminuria (ORPHA:93, very frequent)
- AGPAT2: congenital generalized lipodystrophy type 1 (OMIM:608594)
- AIMP2: leukodystrophy, hypomyelinating, 17 (OMIM:618006, 2/4)
- AIP: Acromegaly (ORPHA:963, very frequent); Pituitary gigantism (ORPHA:99725, very frequent)
- ALG14: (OMIM:619031, 2/2)
- AMOTL1 (angiomotin like 1): craniofaciocardiohepatic syndrome (OMIM:621192, 1/1)
- ANKH: craniometaphyseal dysplasia, autosomal dominant (OMIM:123000, 1/3)
- ANTXR1: GAPO syndrome (ORPHA:2067, frequent)
- AP1S2: syndromic X-linked intellectual disability 5 (OMIM:304340)
- AP4M1: hereditary spastic paraplegia 50 (OMIM:612936)
- APC: 5q22 microdeletion syndrome (ORPHA:261584, frequent)
- APC2: intellectual developmental disorder, autosomal recessive 74 (OMIM:617169, 2/2)
- ASCC3: intellectual developmental disorder, autosomal recessive 81 (OMIM:620700, 4/11)
- ATAD3A: Ocular anomalies-axonal neuropathy-developmental delay syndrome (ORPHA:496790, occasional); Harel-Yoon syndrome (OMIM:617183, 2/8)
- ATP10A: Angelman syndrome due to imprinting defect in 15q11-q13 (ORPHA:411515, occasional)
- ATP6V0A1: neurodevelopmental disorder with epilepsy and brain atrophy (OMIM:619971, 4/4)
- ATP6V1E1: autosomal recessive cutis laxa type 2C (OMIM:617402, 1/2)
- ATRX: alpha-thalassemia/impaired intellectual development syndrome, X-linked (OMIM:301040, 1/1)
- BSCL2: congenital generalized lipodystrophy type 2 (OMIM:269700)
- CACNA1G: spinocerebellar ataxia 42, early-onset, severe, with neurodevelopmental deficits (OMIM:618087, 1/4)
- CDC42BPB: Chilton-Okur-Chung neurodevelopmental syndrome (OMIM:619841, 1/14)
- CDH11: Branchioskeletogenital syndrome (ORPHA:1299, very frequent); Elsahy-Waters syndrome (OMIM:211380, 12/12)
- CHD8: intellectual developmental disorder with autism and macrocephaly (OMIM:615032, 1/6)
- CHRNE: congenital myasthenic syndrome 4C (OMIM:608931)
- CLCN3: neurodevelopmental disorder with hypotonia and brain abnormalities (OMIM:619512, 1/9)
- CLCN4: intellectual disability, X-linked 49 (OMIM:300114)
- CLIC2: X-linked intellectual disability-cardiomegaly-congestive heart failure syndrome (ORPHA:324410, occasional)
- CNOT3: intellectual developmental disorder with speech delay, autism, and dysmorphic facies (OMIM:618672, 2/16)
- CNTNAP2: cortical dysplasia-focal epilepsy syndrome (OMIM:610042, 1/42)
- COL13A1: Synaptic congenital myasthenic syndrome (ORPHA:98915, very rare)
- COLQ: Synaptic congenital myasthenic syndrome (ORPHA:98915, very rare)
- CRELD1: Jeffries-Lakhani neurodevelopmental syndrome (OMIM:620771, 2/18)
- CSNK2B: Poirier-Bienvenu neurodevelopmental syndrome (OMIM:618732, 1/2)
- CTCF: CTCF-related neurodevelopmental disorder (OMIM:615502, 5/46)
- CUL4B: intellectual developmental disorder, X-linked, syndromic, Cabezas type (OMIM:300354)
- CUL7: 3M syndrome 1 (OMIM:273750)
- DDX59: orofaciodigital syndrome V (OMIM:174300, 1/1)
- DEAF1: intellectual disability, autosomal dominant 24 (OMIM:615828, 3/4)
- DHX30: neurodevelopmental disorder with severe motor impairment and absent language (OMIM:617804, 1/12)
- DLK1: Kagami-Ogata syndrome due to paternal uniparental disomy of chromosome 14 (ORPHA:96334, occasional)
- DNMT3A: Tatton-Brown-Rahman syndrome (ORPHA:404443, very rare)
- DOCK3: neurodevelopmental disorder with impaired intellectual development, hypotonia, and ataxia (OMIM:618292, 1/2)
- DOT1L (DOT1 like histone lysine methyltransferase): Nil-Deshwar neurodevelopmental syndrome (OMIM:621265, 1/9)
- DYM: Dyggve-Melchior-Clausen disease (OMIM:223800)
- EHMT1: Kleefstra syndrome 1 (OMIM:610253, frequent)
- ERCC1 (ERCC excision repair 1, endonuclease non-catalytic subunit): Cockayne syndrome type 2 (ORPHA:90322, frequent)
- ERCC4: Cockayne syndrome type 1 (ORPHA:90321, frequent)
- ERCC6: Cockayne syndrome type 1 (ORPHA:90321, frequent); Cockayne syndrome type 2 (ORPHA:90322, frequent); Cockayne syndrome type 2 (OMIM:133540)
- ERCC8 (ERCC excision repair 8, CSA ubiquitin ligase complex subunit): Cockayne syndrome type 1 (ORPHA:90321, frequent); Cockayne syndrome type 2 (ORPHA:90322, frequent); Cockayne syndrome type 1 (OMIM:216400)
- ESAM: neurodevelopmental disorder with intracranial hemorrhage, seizures, and spasticity (OMIM:620371, 2/2)
- EXOSC5: cerebellar ataxia, brain abnormalities, and cardiac conduction defects (OMIM:619576, 1/2)
- EZH2: Weaver syndrome (OMIM:277590)
- FAM20C (FAM20C golgi associated secretory pathway kinase): lethal osteosclerotic bone dysplasia (OMIM:259775, occasional)
- FBN1 (fibrillin 1): Isolated ectopia lentis (ORPHA:1885, frequent)
- FBXO11: intellectual developmental disorder with dysmorphic facies and behavioral abnormalities (OMIM:618089, 1/20)
- FBXW11: neurodevelopmental, jaw, eye, and digital syndrome (OMIM:618914, 1/7)
- FGFR1: osteoglophonic dysplasia (OMIM:166250, 1/2); Pfeiffer syndrome (OMIM:101600)
- FGFR2: Apert syndrome (ORPHA:87, frequent); Familial scaphocephaly syndrome, McGillivray type (ORPHA:168624, occasional); Apert syndrome (OMIM:101200); 3 more
- FLCN: Potocki-Lupski syndrome (OMIM:610883)
- FMR1: Fragile X syndrome (ORPHA:908, frequent); fragile X syndrome (OMIM:300624, 6/13)
- FOXG1: FOXG1 syndrome due to 14q12 microdeletion (ORPHA:261144, frequent)
- FOXP1: FOXP1 Syndrome (ORPHA:391372, frequent)
- GALNS: mucopolysaccharidosis type 4A (OMIM:253000)
- GFPT1: congenital myasthenic syndrome 4C (OMIM:608931)
- GJA1: Oculodentodigital dysplasia (ORPHA:2710, frequent); craniometaphyseal dysplasia, autosomal recessive (OMIM:218400)
- GJA5: chromosome 1q21.1 deletion syndrome (OMIM:612474, 1/21)
- GJA8: chromosome 1q21.1 deletion syndrome (OMIM:612474, 1/21)
- GLB1: mucopolysaccharidosis type 4B (OMIM:253010)
- GNB2: neurodevelopmental disorder with hypotonia and dysmorphic facies (OMIM:619503, 2/2)
- GNPTAB: mucolipidosis type III, alpha/beta (OMIM:252600)
- GORAB: geroderma osteodysplasticum (OMIM:231070); Geroderma osteodysplastica (ORPHA:2078, occasional)
- GPC3: Simpson-Golabi-Behmel syndrome (ORPHA:373, very frequent); Simpson-Golabi-Behmel syndrome type 1 (OMIM:312870, 1/1)
- GPC4: Simpson-Golabi-Behmel syndrome (ORPHA:373, very frequent)
- GPR101: Acromegaly (ORPHA:963, very frequent)
- GRIA3: X-linked intellectual disability due to GRIA3 mutations (ORPHA:364028, occasional)
- GRIA4: neurodevelopmental disorder with or without seizures and gait abnormalities (OMIM:617864, 1/5)
- H3-3A: Bryant-Li-Bhoj neurodevelopmental syndrome 1 (OMIM:619720, 1/33)
- H3-3B: Bryant-Li-Bhoj neurodevelopmental syndrome 2 (OMIM:619721, 1/13)
- H4C5: Tessadori-Van Haaften neurodevelopmental syndrome 3 (OMIM:619950, 1/17)
- HERC1: macrocephaly, dysmorphic facies, and psychomotor retardation (OMIM:617011, 2/2); Megalencephaly-severe kyphoscoliosis-overgrowth syndrome (ORPHA:457359, frequent)
- HERC2 (HECT and RLD domain containing E3 ubiquitin protein ligase 2): developmental delay with autism spectrum disorder and gait instability (OMIM:615516)
- HNF1B: HNF1B-related autosomal dominant tubulointerstitial kidney disease (ORPHA:93111, occasional)
- HNRNPH1: neurodevelopmental disorder with craniofacial dysmorphism and skeletal defects (OMIM:620083, 1/7)
- HS6ST2: Paganini-Miozzo syndrome (OMIM:301025, 2/2)
- IARS2: cataract-growth hormone deficiency-sensory neuropathy-sensorineural hearing loss-skeletal dysplasia syndrome (OMIM:616007)
- IDUA (alpha-L-iduronidase): Scheie syndrome (OMIM:607016)
- IL11RA: craniosynostosis and dental anomalies (OMIM:614188, 1/2)
- IL1RAPL1 (interleukin 1 receptor accessory protein like 1): intellectual developmental disorder, X-linked 21 (OMIM:300143, 4/5)
- IL6ST: immunodeficiency 94 with autoinflammation and dysmorphic facies (OMIM:619750, 1/1)
- INSR: Rabson-Mendenhall syndrome (OMIM:262190); Rabson-Mendenhall syndrome (ORPHA:769, occasional)
- KAT5: neurodevelopmental disorder with dysmorphic facies, sleep disturbance, and brain abnormalities (OMIM:619103, 1/3)
- KAT6A: autosomal dominant intellectual disability-craniofacial anomalies-cardiac defects syndrome (OMIM:616268, 2/5)
- KCNH1: Zimmermann-Laband syndrome 1 (OMIM:135500)
- KCTD1: scalp-ear-nipple syndrome (OMIM:181270, occasional)
- KDM5C: intellectual developmental disorder, X-linked, syndromic, Claes-Jensen type (OMIM:300534, 2/20)
- KDM6B: neurodevelopmental disorder with coarse facies and mild distal skeletal abnormalities (OMIM:618505, 3/12)
- KIF11: microcephaly with or without chorioretinopathy, lymphedema, or impaired intellectual development (OMIM:152950)
- KIF7: acrocallosal syndrome (OMIM:200990, 1/59)
- KPTN (kaptin, actin binding protein): macrocephaly-developmental delay syndrome (OMIM:615637, 5/9); Macrocephaly-developmental delay syndrome (ORPHA:397612, occasional)
- LAMB2: Synaptic congenital myasthenic syndrome (ORPHA:98915, very rare)
- LRP4: sclerosteosis 2 (OMIM:614305)
- LRP5: Hyperostosis corticalis generalisata (ORPHA:3416, very frequent); Endosteal hyperostosis, Worth type (ORPHA:2790, occasional)
- LTBP3: brachyolmia-amelogenesis imperfecta syndrome (OMIM:601216, occasional)
- MAF: Ayme-Gripp syndrome (OMIM:601088, occasional)
- MAGEL2: Schaaf-Yang syndrome (OMIM:615547)
- MAN2B1 (mannosidase alpha class 2B member 1): Alpha-mannosidosis, infantile form (ORPHA:309282, occasional); alpha-mannosidosis (OMIM:248500)
- MBD5: intellectual developmental disorder, autosomal dominant 1 (OMIM:156200, 1/2)
- MED13L: Developmental delay-facial dysmorphism syndrome due to MED13L deficiency (ORPHA:369891, occasional)
- MED16: Guillouet-Gordon syndrome (OMIM:621220, 1/1)
- MED25: Basel-Vanagaite-Smirin-Yosef syndrome (ORPHA:464738, frequent)
- MEG3: Kagami-Ogata syndrome due to paternal uniparental disomy of chromosome 14 (ORPHA:96334, occasional)
- MEN1: Pituitary gigantism (ORPHA:99725, very frequent)
- MESD: osteogenesis imperfecta, type 20 (OMIM:618644, 1/5)
- MGAT2: MGAT2-congenital disorder of glycosylation (OMIM:212066, 1/3)
- MSTO1: mitochondrial myopathy-cerebellar ataxia-pigmentary retinopathy syndrome (OMIM:617675)
- MUSK: congenital myasthenic syndrome 4C (OMIM:608931)
- MYH3: Freeman-Sheldon syndrome (OMIM:193700)
- MYH7: Classic multiminicore myopathy (ORPHA:324604, occasional)
- MYH8: Trismus-pseudocamptodactyly syndrome (ORPHA:3377, occasional)
- MYOD1 (myogenic differentiation 1): myopathy, congenital, with diaphragmatic defects, respiratory insufficiency, and dysmorphic facies (OMIM:618975, 1/1)
- NDST1: intellectual developmental disorder, autosomal recessive 46 (OMIM:616116, 1/8)
- NEXMIF: X-linked intellectual disability, Cantagrel type (OMIM:300912, 1/7)
- NFIX: Malan overgrowth syndrome (OMIM:614753, 3/5)
- NHS: Nance-Horan syndrome (ORPHA:627, very frequent)
- NSD1: Sotos syndrome (OMIM:117550, 4/4)
- NSRP1: neurodevelopmental disorder with spasticity, seizures, and brain abnormalities (OMIM:620001, 1/6)
- OCA2: Angelman syndrome due to maternal 15q11q13 deletion (ORPHA:98794, occasional)
- OCRL: Oculocerebrorenal syndrome of Lowe (ORPHA:534, occasional)
- OPHN1: intellectual developmental disorder, X-linked, syndromic, Billuart type (OMIM:300486, 2/5); X-linked intellectual disability-cerebellar hypoplasia syndrome (ORPHA:137831, occasional)
- PAX3: Waardenburg syndrome type 1 (OMIM:193500); Waardenburg syndrome type 3 (OMIM:148820); Waardenburg syndrome type 1 (ORPHA:894, very frequent)
- PCDHGC4: neurodevelopmental disorder with poor growth and skeletal anomalies (OMIM:619880, 2/19)
- PCGF2: turnpenny-fry syndrome (OMIM:618371, 5/15)
- PDE4D: Acrodysostosis (ORPHA:950, frequent); acrodysostosis 2 with or without hormone resistance (OMIM:614613, 1/4); PDE4D haploinsufficiency syndrome (ORPHA:439822, frequent)
- PGAP2: Hyperphosphatasia-intellectual disability syndrome (ORPHA:247262, occasional)
- PGAP3: Hyperphosphatasia-intellectual disability syndrome (ORPHA:247262, occasional)
- PIGB: acrofrontofacionasal dysostosis 1 (OMIM:201180, occasional)
- PIGL: Hyperphosphatasia-intellectual disability syndrome (ORPHA:247262, occasional)
- PIGO: Hyperphosphatasia-intellectual disability syndrome (ORPHA:247262, occasional)
- PIGV: hyperphosphatasia with impaired intellectual development syndrome 1 (OMIM:239300); Hyperphosphatasia-intellectual disability syndrome (ORPHA:247262, occasional)
- PIGW: Hyperphosphatasia-intellectual disability syndrome (ORPHA:247262, occasional)
- PIGY: Hyperphosphatasia-intellectual disability syndrome (ORPHA:247262, occasional)
- PIK3CA: Congenital infiltrating lipomatosis of the face (ORPHA:583097, frequent)
- PLAAT3: lipodystrophy, familial partial, type 9 (OMIM:620683, 1/7)
- PMM2 (phosphomannomutase 2): PMM2-CDG (ORPHA:79318, frequent)
- POC1A: short stature-onychodysplasia-facial dysmorphism-hypotrichosis syndrome (OMIM:614813)
- POGZ: intellectual disability-microcephaly-strabismus-behavioral abnormalities syndrome (OMIM:616364, 8/24)
- PQBP1: X-linked intellectual disability, Sutherland-Haan type (ORPHA:93950, occasional); X-linked intellectual disability, Porteous type (ORPHA:93945, frequent); Renpenning syndrome (OMIM:309500, 9/28)
- PRKACB: cardioacrofacial dysplasia 2 (OMIM:619143, 1/4)
- PRKAR1A: Acrodysostosis (ORPHA:950, frequent); Acrodysostosis 1 with or without hormone resistance (OMIM:101800, 1/5)
- PRKG2: acromesomelic dysplasia 4 (OMIM:619636, 1/1)
- PTCH1: Gorlin syndrome (ORPHA:377, occasional); basal cell nevus syndrome 1 (OMIM:109400)
- PTCH2: Gorlin syndrome (ORPHA:377, occasional)
- PTDSS1: Lenz-Majewski hyperostotic dwarfism (OMIM:151050, 5/5); Lenz-Majewski hyperostotic dysplasia (ORPHA:2658, very frequent)
- PTEN: Proteus-like syndrome (ORPHA:2969, frequent)
- PTPN11: LEOPARD syndrome 1 (OMIM:151100)
- PUF60: Intellectual disability-cardiac anomalies-short stature-joint laxity syndrome (ORPHA:508498, occasional)
- PYCR1: Geroderma osteodysplastica (ORPHA:2078, occasional)
- RAF1: LEOPARD syndrome 2 (OMIM:611554); Noonan syndrome 5 (OMIM:611553, 13/21)
- RAI1: Smith-Magenis syndrome (ORPHA:819, frequent); Potocki-Lupski syndrome (OMIM:610883)
- RECQL4: Rothmund-Thomson syndrome type 2 (OMIM:268400)
- RFX7: intellectual developmental disorder, autosomal dominant 71, with behavioral abnormalities (OMIM:620330, 1/14)
- RMRP: anauxetic dysplasia 1 (OMIM:607095, 1/2)
- RNF113A: trichothiodystrophy 5, nonphotosensitive (OMIM:300953, 2/2)
- RNF125: Tenorio syndrome (OMIM:616260, 1/6)
- RNU2-2: developmental and epileptic encephalopathy 119 (OMIM:621304, 2/2)
- RPL10: X-linked intellectual disability-cerebellar hypoplasia-spondylo-epiphyseal dysplasia syndrome (ORPHA:459070, frequent); intellectual developmental disorder, X-linked, syndromic 35 (OMIM:300998, 3/3); X-linked microcephaly-growth retardation-prognathism-cryptorchidism syndrome (ORPHA:435938, obligate)
- RPS6KA3: Coffin-Lowry syndrome (OMIM:303600)
- RTL1: Kagami-Ogata syndrome due to paternal uniparental disomy of chromosome 14 (ORPHA:96334, occasional)
- RUNX2: Cleidocranial dysplasia (ORPHA:1452, frequent)
- RUSC2: intellectual developmental disorder, autosomal recessive 61 (OMIM:617773, 1/3)
- SELENON: Classic multiminicore myopathy (ORPHA:324604, occasional)
- SETD2: Luscan-Lumish syndrome (OMIM:616831)
- SFRP4: Pyle disease (ORPHA:3005, frequent); Pyle disease (OMIM:265900)
- SH3PXD2B: Frank-Ter Haar syndrome (ORPHA:137834, frequent)
- SLC10A7: short stature, amelogenesis imperfecta, and skeletal dysplasia with scoliosis (OMIM:618363, 1/4)
- SLC12A2 (solute carrier family 12 member 2): Kilquist syndrome (OMIM:619080, 2/2)
- SLC25A24: Progeroid syndrome, Petty type (ORPHA:2963, very frequent); Fontaine progeroid syndrome (OMIM:612289)
- SLC35A2: SLC35A2-congenital disorder of glycosylation (OMIM:300896, 3/3)
- SLC35C1: Leukocyte adhesion deficiency type II (ORPHA:99843, occasional)
- SLC4A10: neurodevelopmental disorder with hypotonia and characteristic brain abnormalities (OMIM:620746, 2/11)
- SLC6A1: Proximal 3p25.3 microdeletion syndrome (ORPHA:435638, occasional)
- SLC6A11: Proximal 3p25.3 microdeletion syndrome (ORPHA:435638, occasional)
- SLC6A17: Progressive essential tremor-speech impairment-facial dysmorphism-intellectual disability-abnormal behavior syndrome (ORPHA:457212, frequent); intellectual developmental disorder, autosomal recessive 48 (OMIM:616269, 5/5)
- SLC6A8 (solute carrier family 6 member 8): creatine transporter deficiency (OMIM:300352)
- SLC9A6: Christianson syndrome (OMIM:300243)
- SMAD4: Myhre syndrome (OMIM:139210, 20/20); Myhre syndrome (ORPHA:2588, very frequent)
- SMPD4 (sphingomyelin phosphodiesterase 4): neurodevelopmental disorder with microcephaly, arthrogryposis, and structural brain anomalies (OMIM:618622, 2/21)
- SMS: intellectual developmental disorder, X-linked, syndromic, Snyder-Robinson type (OMIM:309583); X-linked intellectual disability, Snyder type (ORPHA:3063, very rare)
- SNRPN (small nuclear ribonucleoprotein polypeptide N): Angelman syndrome due to imprinting defect in 15q11-q13 (ORPHA:411515, occasional)
- SOST (sclerostin): sclerosteosis 1 (OMIM:269500, 1/1); Hyperostosis corticalis generalisata (ORPHA:3416, very frequent); craniodiaphyseal dysplasia, autosomal dominant (OMIM:122860, 1/1)
- SOX18 (SRY-box transcription factor 18): hypotrichosis-lymphedema-telangiectasia-renal defect syndrome (OMIM:137940)
- SRCAP: developmental delay, hypotonia, musculoskeletal defects, and behavioral abnormalities (OMIM:619595)
- STAG2: Xq25 microduplication syndrome (ORPHA:521258, frequent)
- STAT3: Autosomal dominant hyper-IgE syndrome due to STAT3 deficiency (ORPHA:2314, frequent)
- STEEP1: intellectual developmental disorder, X-linked 107 (OMIM:301013, 3/6)
- STT3A: congenital disorder of glycosylation, type Iw, autosomal dominant (OMIM:619714, 5/16)
- SUFU: Gorlin syndrome (ORPHA:377, occasional)
- SUZ12: Imagawa-Matsumoto syndrome (OMIM:618786, 2/13)
- SVIL: myofibrillar myopathy 10 (OMIM:619040, 2/4)
- TAFAZZIN (tafazzin, phospholipid-lysophospholipid transacylase): Barth syndrome (OMIM:302060)
- TBC1D7: macrocephaly/megalencephaly syndrome, autosomal recessive (OMIM:248000)
- TBCK: hypotonia, infantile, with psychomotor retardation and characteristic facies 3 (OMIM:616900, 1/14); TBCK-related encephalopathy-severe hypotonia-craniofacial dysmorphism syndrome (ORPHA:488632, very rare)
- TGFB1: Camurati-Engelmann disease (OMIM:131300)
- THUMPD1 (THUMP domain 1 NAT10 acetyltransferase adaptor): neurodevelopmental disorder with speech delay and variable ocular anomalies (OMIM:619989)
- TNFSF11: autosomal recessive osteopetrosis 2 (OMIM:259710)
- TNNI2: distal arthrogryposis type 2B1 (OMIM:601680)
- TONSL: SPONASTRIME dysplasia (ORPHA:93357, occasional); spondyloepimetaphyseal dysplasia, sponastrime type (OMIM:271510)
- TPRKB: Galloway-Mowat syndrome 5 (OMIM:617731, 1/1)
- TTN: Classic multiminicore myopathy (ORPHA:324604, occasional)
- TWIST2: Barber-Say syndrome (OMIM:209885)
- TXNL4A: choanal atresia-hearing loss-cardiac defects-craniofacial dysmorphism syndrome (OMIM:608572)
- UBAP2L: neurodevelopmental disorder with impaired language, behavioral abnormalities, and dysmorphic facies (OMIM:620494, 2/2)
- UBE3A: Angelman syndrome (OMIM:105830); Angelman syndrome due to maternal 15q11q13 deletion (ORPHA:98794, occasional); Angelman syndrome due to paternal uniparental disomy of chromosome 15 (ORPHA:98795, occasional); 2 more
- UPF3B: intellectual developmental disorder, X-linked, syndromic 14 (OMIM:300676, 4/11)
- WDR62: microcephaly 2, primary, autosomal recessive, with or without cortical malformations (OMIM:604317, 1/9)
- WDR83OS: neurodevelopmental disorder with variable familial hypercholanemia (OMIM:621016, 3/14)
- ZEB2: Mowat-Wilson syndrome due to a ZEB2 point mutation (ORPHA:261552, frequent); Mowat-Wilson syndrome due to monosomy 2q22 (ORPHA:261537, frequent)
- ZFX: intellectual developmental disorder, X-linked, syndromic 37 (OMIM:301118, 2/18)
- ZRSR2: orofaciodigital syndrome 21 (OMIM:301132, 1/6)

Genes in whose patients this phenotype was looked for and not seen (3):
- SETD2 : autosomal dominant intellectual developmental disorder 70 (OMIM:620157, 0/3); Rabin-Pappas syndrome (OMIM:620155, 0/12)
- RAI1 : Smith-Magenis syndrome (OMIM:182290, 0/2)
- RAB33B (RAB33B, member RAS oncogene family): Smith-McCort dysplasia 2 (OMIM:615222, 0/4)
